Organism: Homo sapiens
Source: Rat Genome Database disease ontology annotations
Evidence codes: IAGP association of genotype and phenotype

Genes annotated directly (1):
- GABRD (gamma-aminobutyric acid type A receptor subunit delta): IAGP from ClinVar PMID:15115768; IAGP from ClinVar; IAGP from ClinVar PMID:25741868; 1 more | susceptibility, IAGP from OMIM

Disease: Generalized Epilepsy with Febrile Seizures Plus, Type 5
An idiopathic generalized epilepsy that has material basis in variation in the GABRD on chromosome 1p36.33.
Identifier: DOID:9006930
Synonyms: EIG10; GABRD-related condition; GEFSP5; GEFS, Type 5; idiopathic generalized epilepsy 10
Parent terms: is a generalized epilepsy with febrile seizures plus
